Organism: Homo sapiens
Source: miEAA, NPInter precursor

microRNAs (2):
- hsa-mir-122
- hsa-mir-150

microRNA set: RP11-295G20.2
